Klebsiella variicola 342: curated Gene Ontology annotations
Source: UniProt-GOA
Evidence codes: EXP inferred from experiment; IDA direct assay; IPI physical interaction; ISS sequence or structural similarity

glycerol metabolic process (biological process, GO:0006071)
- glpK (Glycerol kinase): involved in, ISS

post-translational protein modification (biological process, GO:0043687)
- apbE1 (FAD:protein FMN transferase): involved in, IDA PMID:23558683

cytoplasm (cellular component, GO:0005737)
- apbE2 (FAD:protein FMN transferase): located in, EXP PMID:24361839
- KPK_2907 (NADH:fumarate oxidoreductase): located in, EXP PMID:24361839

periplasmic space (cellular component, GO:0042597)
- aphA (Class B acid phosphatase): located in, ISS

plasma membrane (cellular component, GO:0005886)
- apbE1: located in, ISS

flavin transferase activity (molecular function, GO:7770036)
- apbE2: enables, ISS
- apbE1: enables, ISS

fumarate reductase (NADH) activity (molecular function, GO:0016156)
- KPK_2907: enables, EXP PMID:33107907

glycerol kinase activity (molecular function, GO:0004370)
- glpK: enables, ISS

magnesium ion binding (molecular function, GO:0000287)
- cof (HMP-PP phosphatase): enables, ISS

nucleotidyltransferase activity (molecular function, GO:0016779)
- apbE1: enables, IDA PMID:23558683

phosphatase activity (molecular function, GO:0016791)
- cof: enables, ISS

protein binding (molecular function, GO:0005515)
- rpoN (RNA polymerase sigma-54 factor): enables, IPI with UniProtKB:O67198 PMID:21070941

protein homodimerization activity (molecular function, GO:0042803)
- hemF (Oxygen-dependent coproporphyrinogen-III oxidase): enables, ISS

ribonucleoside triphosphate phosphatase activity (molecular function, GO:0017111)
- KPK_4766 (Inosine/xanthosine triphosphatase): enables, ISS
